Organism: Canis lupus familiaris
Source: Gene Ontology annotations
Aspect: biological process
Evidence codes: IBA biological aspect of ancestor; IEA electronic annotation

Genes annotated directly (1):
- SCAMP5 (secretory carrier membrane protein 5): involved in, IEA

Genes annotated directly: involved in, IBA (4):
A0A8I3NAH0 CACNA1I RPH3A DOC2B

Further genes annotated to more specific terms (1):
- ZP3 (zona pellucida glycoprotein 3)

GO term: positive regulation of calcium ion-dependent exocytosis
Any process that activates or increases the frequency, rate or extent of calcium ion-dependent exocytosis.
Identifier: GO:0045956
Synonyms: up regulation of calcium ion-dependent exocytosis; up-regulation of calcium ion-dependent exocytosis; upregulation of calcium ion-dependent exocytosis
Parent terms: is a regulation of calcium ion-dependent exocytosis; is a positive regulation of regulated secretory pathway
Regulates: positively regulates calcium-ion regulated exocytosis
Child terms with annotated genes: positive regulation of acrosomal vesicle exocytosis (1)
